Set: PMC9942993-pone.0281645.s002.xlsx-AR As Adaptive As maint-ENSEMBL AR
Species: Homo sapiens
Database: Enrichr library Rummagene transcription factors
Study: PMC9942993
Set type: gene sets mined from supplementary tables of open-access papers
Resource: https://rummagene.com/

Genes (36):
ADCY2 AKR1C1 AKR1C2 AKR1C3 AKR1C4 AMIGO2 BMP2 CA11 CCDC28A CDH17 CYBRD1 ERP27 FCGRT FN1 GCOM1 GPX3 GSN HERC3 HSD17B14 LDLRAD1 MYZAP N4BP2L1 NEURL1 NEURL3 OPTN
PDLIM3 POLR2M RASSF10 RELB SHH SLC15A2 STK32A TMPRSS4 TTBK1 VPS37D WNK4
